Organism: Homo sapiens
Source: miEAA, GO Annotations indirect mature

microRNAs (53):
- hsa-let-7b-5p
- hsa-let-7c-3p
- hsa-miR-1185-5p
- hsa-miR-122-5p
- hsa-miR-1228-3p
- hsa-miR-1236-3p
- hsa-miR-124-3p
- hsa-miR-1284
- hsa-miR-130a-3p
- hsa-miR-130b-3p
- hsa-miR-130b-5p
- hsa-miR-1323
- hsa-miR-136-5p
- hsa-miR-203a-3p
- hsa-miR-20a-3p
- hsa-miR-21-5p
- hsa-miR-29a-5p
- hsa-miR-301a-3p
- hsa-miR-301b-3p
- hsa-miR-3136-5p
- hsa-miR-3183
- hsa-miR-329-3p
- hsa-miR-331-3p
- hsa-miR-362-3p
- hsa-miR-3666
- hsa-miR-374c-5p
- hsa-miR-375-3p
- hsa-miR-382-5p
- hsa-miR-3941
- hsa-miR-4295
- hsa-miR-4439
- hsa-miR-448
- hsa-miR-4513
- hsa-miR-454-3p
- hsa-miR-4671-3p
- hsa-miR-4723-3p
- hsa-miR-4789-5p
- hsa-miR-500a-3p
- hsa-miR-503-5p
- hsa-miR-548o-3p
- hsa-miR-5581-3p
- hsa-miR-5690
- hsa-miR-589-3p
- hsa-miR-603
- hsa-miR-6515-3p
- hsa-miR-655-3p
- hsa-miR-6769b-3p
- hsa-miR-6800-3p
- hsa-miR-6804-3p
- hsa-miR-6855-3p
- hsa-miR-6857-3p
- hsa-miR-6872-3p
- hsa-miR-8485

microRNA set: regulation of barbed-end actin filament capping (GO:2000812)
